metanephric glomerular mesangial cell proliferation involved in metanephros development
Macaca mulatta, Gene Ontology annotations

The multiplication or reproduction of glomerular mesangial cells in the metanephros, resulting in the expansion of the population.

Identifier: GO:0072262
Parent terms: is a glomerular mesangial cell proliferation; is a cell proliferation involved in metanephros development; part of metanephric glomerular mesangium development
Aspect: biological process
Evidence codes: IEA electronic annotation

Genes annotated directly (1):
- PDGFRB (platelet derived growth factor receptor beta): involved in, IEA
